GO term: negative regulation of muscle tissue development
Species: Bos taurus
Database: Gene Ontology annotations
Description: Any process that stops, prevents or reduces the frequency, rate or extent of muscle tissue development.
Identifier: GO:1901862
Synonyms: down regulation of muscle tissue development; down-regulation of muscle tissue development; downregulation of muscle tissue development
Parent terms: is a negative regulation of developmental process; is a regulation of muscle tissue development
Regulates: negatively regulates muscle tissue development
Child terms with annotated genes: negative regulation of striated muscle tissue development (4)
Aspect: biological process
Evidence codes: IEA electronic annotation

Genes annotated directly (1):
- IGFBP5 (insulin like growth factor binding protein 5): involved in, IEA

Further genes annotated to more specific terms (4):
- FGF3 (fibroblast growth factor 3)
- SIRT2 (sirtuin 2)
- TGFB1 (transforming growth factor beta 1)
- TWIST1 (twist family bHLH transcription factor 1)
